Organism: Xenopus laevis
Source: Alliance of Genome Resources disease annotations
Evidence codes: IEA electronic annotation

Associated genes (2):
- rnf170.L (ring finger protein 170 L homeolog): implicated via orthology, IEA based on RNF170 (Hsa)
- rnf170.S (ring finger protein 170 S homeolog): implicated via orthology, IEA based on RNF170 (Hsa)

Disease: hereditary spastic paraplegia 85
A hereditary spastic paraplegia characterized by onset of motor symptoms (e.g. spasticity and hyperreflexia of the lower limbs) in the first few years of life that has material basis in homozygous or compound heterozygous mutation in the RNF170 gene on chromosome 8p11.21.
Identifier: DOID:0112345
Synonyms: spastic paraplegia 85 autosomal recessive; SPG85
Parent terms: is a autosomal recessive disease; is a hereditary spastic paraplegia
